# Proteins Involved in Breast Cancer Related to ERBB2/VEGFR/Akt Signaling Pathway

Organism: Homo sapiens
Source: Enrichr library Elsevier Pathway Collection
Set type: genes taking part in a curated pathway
Resource: http://www.transgene.ru/disease-pathways/

Genes (72):
FOXO3, HDAC1, PELP1, ERBB2, EGF, AKT1, PTEN, MMP2, STAT1, MAPK1, CDK4, NRG1, RAB25, SHC1, MAP2K1, CCNE1, HBEGF, SMAD4, PTK2, MYC, ERBB3, MDM2, PDPK1, PTGS2, STAT3,
GSK3B, CDKN1A, EGFR, CDK2, JAK2, BCL2, SP1, CAV1, VEGFA, PIK3CA, CXCR4, TOP2A, RHOA, TP53, KDR, CCNB1, GRB7, STAT5A, BRAF, PRKCA, SMAD3, SRC, JUN, MUC4, RAF1,
ERBB4, FLT4, MMP9, MMP7, CCND1, AREG, MTOR, FOXP3, CDH1, SMAD7, BAX, CTNNB1, ROCK1, MAPK3, MMP3, PIK3R1, FOS, GRB2, FLT1, VEGFD, TGFA, VEGFC
